Gene set: KP2-pancreas
Species: Homo sapiens
Database: Enrichr library Achilles fitness
Set type: genes whose shRNA knockdown changes the fitness of a cancer cell line more than in other lines
Resource: http://www.broadinstitute.org/achilles

Fitness increased (311):
AASDHPPT, ACACB, ACO2, ACOT12, ACTN4, ADAMDEC1, ADI1, ADIPOR2, AGPAT2, AGPAT3, ALDH1A3, ALDH1B1, ALX4, APOO, ARCN1, ARHGAP15, ARHGDIG, ARHGEF1, ATP1A1, ATP5MC3, ATP6V0C, ATP6V1C2, BACH1, BCAS2, BCHE,
BCL9L, BCR, BLOC1S5-TXNDC5, BPY2, BPY2B, BPY2C, CACNA1F, CACNA2D4, CAD, CAND1, CAPZB, CARS1, CASP5, CASP8, CBLL2, CCDC12, CCL25, CCNJ, CCT6A, CD99, CDKN1C, CELA2B, CELSR1, CENPF, CHAF1A,
CHI3L2, CLSTN2, COPZ1, CPN1, CSE1L, CTR9, CYP17A1, CYP51A1, DARS1, DDX18, DDX21, DDX46, DHX9, DIAPH2, DNASE1L2, DNASE2B, DPEP2, DUX4, DUX4L2, DUX4L3, DUX4L5, DUX4L6, DUX4L8, DUX4L9, DYNLL1,
EBNA1BP2, ECE1, ECHS1, EDN1, EEF1A1, EGFL6, EGFR, EGR2, EIF2B3, EIF5AL1, ELAVL1, EP300, EPS15L1, EPS8, ERI1, FBN2, FBXW11, FCRL5, FIP1L1, FOXA3, FRAT1, FZD9, GGT1, GGT3P, GMDS,
GMPR, GNPTAB, GPR155, GTPBP4, GZMH, H3C8, HIPK1, HMGB1, HNF4G, HNRNPK, HNRNPM, HSDL2, IFT57, IL16, IL26, INTS3, IRF2BP1, IRX3, ITGB3BP, JADE2, KCNJ2, KCTD3, KIR2DS4, KMT2A, KPNA3,
KRT4, KRT5, KRT7, LARS1, LEO1, LIG3, LMBR1, LMNA, LONP1, LRP3, LRRFIP1, LRSAM1, LSM3, LSM4, LSM7, LUC7L, LZIC, MCHR1, MED14, MKRN1, MLKL, MMP13, MMP14, MORC3, MRM2,
MRPL38, MS4A2, MTREX, MXRA5, MYL12A, MYL12B, MYO1A, NCLN, NEDD8, NEK2, NHLH2, NPC2, NR4A3, NRAS, NUAK1, NUDT10, NUDT11, NUDT7, ONECUT1, OR2T1, OR7C2, PA2G4, PAF1, PAFAH1B1, PAQR6,
PBX1, PCBP1, PCDHGB3, PGRMC2, PHB2, PIK3C2G, PIP4K2C, PKHD1, PLPP1, PLSCR2, PLSCR4, POC1A, POLE, POLR2I, POLR2K, POP5, PPFIA3, PPM1D, PPP2R3A, PQBP1, PRKAB2, PRKACG, PRKAR2A, PRPF8, PSMA2,
PSMA7, PSMB3, PSMB5, PSMD11, PSMD7, PTGER1, PTGR2, PTPN12, QARS, RAPGEF4, RASA2, RASGRP3, RBM17, RBM25, RBM39, RGL4, RHOJ, RPA2, RPH3A, RPL23A, RPL31, RPL5, RPP38, RPS12, RPS25,
RPS4X, RPS6KL1, RSAD1, RSPRY1, S100A3, SCRT1, SEC22C, SENP8, SET, SF3A1, SIRT1, SKA2, SLC16A5, SLC18B1, SLC25A23, SLC2A5, SLC5A3, SLC6A4, SLC7A2, SLX1A-SULT1A3, SLX1B-SULT1A4, SMARCA4, SMARCE1, SMC1A, SMG6,
SMPD1, SNRNP27, SNRPC, SNRPD1, SNRPD2, SNRPG, SNW1, SOS1, SOX10, SP1, SPTAN1, SRRM1, SRSF2, SRSF7, SSRP1, ST7, STK17A, STRADA, SUB1, SULT1A3, SULT1A4, SUPT16H, SYTL2, TAS2R42, TBL3,
TCF3, TFCP2L1, TFRC, TM9SF3, TMEM9, TNIP1, TOMM40, TPO, TRAIP, TRRAP, TSLP, TUBB8, TWF1, TXNDC5, U2AF1, U2AF2, UBAP2, UBE2J1, UHMK1, UQCRQ, USP40, USP49, VCP, VSX2, WBP11,
XRN2, ZBTB25, ZBTB3, ZC3H18, ZC3HAV1, ZCCHC9, ZNF141, ZNF35, ZNF623, ZNF788P, ZRANB1

Fitness decreased (163):
SNTB2, AXIN2, OR1N2, PPP1R16A, TFAP2E, GATAD2A, PTPN1, CSF1, CX3CR1, DDB2, G2E3, INMT, RABEP1, DPYD, MNAT1, PRMT6, GDPD2, F11R, EBF1, POLDIP3, MAP3K13, CTNNB1, UMODL1, CENPN, GHSR,
ERCC6, DLX1, H2AC13, DNAJC6, FERMT1, ADAMTSL4, ICAM5, DHX30, VIM, MAPK1, AOC2, SP4, PPP1R14C, SSX7, SYNRG, PNPLA5, CD47, EFCAB11, HYAL1, SLC15A4, CENPU, SPI1, TNP1, GAB1, LILRB1,
MTNR1B, DDX6, ZZEF1, STX17, SULT1C4, ABHD13, PLPP4, OR2T8, PXK, IGF2, FBXL5, INSM1, TMED6, CAPS2, DELEC1, CST3, AP4S1, ARID1B, ITGAV, BBOX1, SGPL1, POU2F2, DRP2, DPP8, CLASP2,
PCLO, SHOX2, FBH1, FOXK1, SIRPA, HDAC10, HDGFL3, TM9SF2, PKMYT1, ACYP1, OR13A1, HTR1E, TBX5, KYNU, ZNF514, TEAD1, AP1S2, KCNJ8, ZNF211, L3MBTL4, USP18, RGS9, PARP6, TRPM6, TICAM2,
UBE3A, CYP24A1, IRS2, RANBP9, CHI3L1, VANGL1, TRPS1, IL17RB, OR2T33, TXNDC8, TUBB4A, KIF13B, UGGT1, HDAC1, HNRNPLL, POP1, PAX8, PRKDC, UBQLN4, MAT1A, API5, OSR2, CRK, TNS3, GUCY1A2,
NCOA3, GRIN1, A2ML1, ST13P4, COPS8, SUZ12, DEGS2, DEFB1, NCOR1, LIMD1, DUS2, CRY1, EFEMP2, MEST, CHD1, ATP11A, COL13A1, HNRNPR, IQGAP2, ENPP5, UGCG, DOCK5, CASR, MAPK13, COG2,
CHFR, MAN1A1, LIPE, JADE1, GABRQ, RAPGEF1, DPP9, ARNT, FPGT, ZNF610, CYP2A6, USP21, FGD1
